individualization stage spermatid
Drosophila melanogaster, Alliance of Genome Resources curated wild-type expression

A fully elongated spermatid, undergoing individualization.

Identifier: FBbt:00005320
Synonyms: Individuation stage spermatid
Parent terms: is a spermatid
Child terms with annotated genes: axial complex (4); cystic bulge (4)

Genes expressed here (5):
- ddbt (deadbeat): (adult stage, in situ reporter) PMID:27029731
- dj (don juan): (adult stage, in situ reporter) PMID:23209437; (spermatogenesis, in situ reporter) PMID:23209437
- Lasp (lasp): (adult stage, immunohistochemistry) PMID:18655828
- Prosalpha3T (Proteasome alpha3 subunit, Testis-specific): (adult stage, in situ reporter) PMID:17452629
- Prosalpha6T (Proteasome alpha6 subunit, Testis-specific): (adult stage, in situ reporter) PMID:17728345

Further genes annotated to more specific terms (7):
- Cep290 (Centrosomal protein 290kDa)
- chb (chromosome bows)
- Drice (Death related ICE-like caspase)
- Dronc (Death regulator Nedd2-like caspase)
- G9a (G9a)
- ntc (nutcracker)
- Tbce (Tubulin-binding cofactor E)
